Organism: Homo sapiens
Source: DSigDB
Evidence: ChEMBL activity

Targets (1):
- HPGD (15-hydroxyprostaglandin dehydrogenase): Potency 12589.3 nM

Compound: chlorpropham
